# LINC01395

Organism: Homo sapiens
Source: Enrichr library lncHUB lncRNA Co-Expression
Set type: genes whose expression correlates most with the named gene across public RNA-seq samples
Resource: https://amp.pharm.mssm.edu/lnchub/

Genes (100):
- A2ML1 (alpha-2-macroglobulin like 1)
- ACER1 (alkaline ceramidase 1)
- ALOX12 (arachidonate 12-lipoxygenase, 12S type)
- ANXA1 (annexin A1)
- BARX2 (BARX homeobox 2)
- BNIPL (BCL2 interacting protein like)
- C15orf62 (chromosome 15 open reading frame 62)
- C6orf132 (chromosome 6 open reading frame 132)
- CAPN14 (calpain 14)
- CAPNS2 (calpain small subunit 2)
- CERS3 (ceramide synthase 3)
- CIMAP2 (ciliary microtubule associated protein 2)
- CNFN (cornifelin)
- CRCT1 (cysteine rich C-terminal 1)
- CRNN (cornulin)
- CRYBG2 (crystallin beta-gamma domain containing 2)
- CSTA (cystatin A)
- CSTB (cystatin B)
- CXCR2 (C-X-C motif chemokine receptor 2)
- CYSRT1 (cysteine rich tail 1)
- DENND2C (DENN domain containing 2C)
- DSC2 (desmocollin 2)
- DSG3 (desmoglein 3)
- DYNAP (dynactin associated protein)
- EMP1 (epithelial membrane protein 1)
- ENDOU (endonuclease, poly(U) specific)
- EPHX3 (epoxide hydrolase 3)
- EVPL (envoplakin)
- EXPH5 (exophilin 5)
- FABP12 (fatty acid binding protein 12)
- FAM25A (family with sequence similarity 25 member A)
- FAM25G (family with sequence similarity 25 member G)
- GBP6 (guanylate binding protein family member 6)
- GLTP (glycolipid transfer protein)
- GPR157 (G protein-coupled receptor 157)
- GRHL1 (grainyhead like transcription factor 1)
- IL1RN (interleukin 1 receptor antagonist)
- IL36A (interleukin 36 alpha)
- IVL (involucrin)
- KLK13 (kallikrein related peptidase 13)
- KRT13 (keratin 13)
- KRT3 (keratin 3)
- KRT4 (keratin 4)
- KRT78 (keratin 78)
- LYPD3 (LY6/PLAUR domain containing 3)
- MAB21L3 (mab-21 like 3)
- MAB21L4 (mab-21 like 4)
- MAL (mal, T cell differentiation protein (MAL blood group))
- MAP3K9 (mitogen-activated protein kinase kinase kinase 9)
- MPZL3 (myelin protein zero like 3)
- MUC21 (mucin 21, cell surface associated)
- MXD1 (MAX dimerization protein 1)
- NCCRP1 (NCCRP1, F-box associated domain containing)
- NIBAN2 (niban apoptosis regulator 2)
- NLRX1 (NLR family member X1)
- PGLYRP3 (peptidoglycan recognition protein 3)
- PITX1 (paired like homeodomain 1)
- PKP3 (plakophilin 3)
- PLEKHN1 (pleckstrin homology domain containing N1)
- PPL (periplakin)
- PRSS27 (serine protease 27)
- RAET1E (retinoic acid early transcript 1E)
- RHCG (Rh family C glycoprotein)
- RNF222 (ring finger protein 222)
- RNF223 (ring finger protein 223)
- RNF225 (ring finger protein 225)
- S100A14 (S100 calcium binding protein A14)
- S100A16 (S100 calcium binding protein A16)
- S100A8 (S100 calcium binding protein A8)
- S100A9 (S100 calcium binding protein A9)
- SACK1C (scaffolding CK1 anchoring protein C)
- SBSN (suprabasin)
- SCEL (sciellin)
- SLURP1 (secreted LY6/PLAUR domain containing 1)
- SPINK5 (serine peptidase inhibitor Kazal type 5)
- SPINK7 (serine peptidase inhibitor Kazal type 7)
- SPRR1A (small proline rich protein 1A)
- SPRR2A (small proline rich protein 2A)
- SPRR2B (small proline rich protein 2B)
- SPRR2D (small proline rich protein 2D)
- SPRR3 (small proline rich protein 3)
- SULT2B1 (sulfotransferase family 2B member 1)
- TGM1 (transglutaminase 1)
- TGM3 (transglutaminase 3)
- TGM5 (transglutaminase 5)
- TMEM154 (transmembrane protein 154)
- TMEM40 (transmembrane protein 40)
- TMPRSS11A (transmembrane serine protease 11A)
- TMPRSS11B (transmembrane serine protease 11B)
- TMPRSS11D (transmembrane serine protease 11D)
- TMPRSS11E (transmembrane serine protease 11E)
- TMPRSS11F (transmembrane serine protease 11F)
- TRIM29 (tripartite motif containing 29)
- TTC22 (tetratricopeptide repeat domain 22)
- TTC9 (tetratricopeptide repeat domain 9)
- USH1G (USH1 protein network component sans)
- VSIG10L (V-set and immunoglobulin domain containing 10 like)
- YOD1 (YOD1 deubiquitinase)
- ZNF185 (zinc finger protein 185 with LIM domain)
- ZNF750 (zinc finger protein 750)
